Drug targets in DrugBank (Homo sapiens), drug, status and target genes

Motuporin (experimental): PPP1CC
(2S,3S,4E,6E,8S,9S)-3-amino-9-methoxy-2,6,8-trimethyl-10-phenyldeca-4,6-dienoic acid (experimental): PPP2R1A, PPP2R5C, PPP2CA
2,6,8-Trimethyl-3-Amino-9-Benzyl-9-Methoxynonanoic Acid (experimental): PPP2R1A, PPP2R5C, PPP1CA, PPP2R2A, PPP2CA
Hexadecanesulfonyl fluoride (experimental): PPT1
N-Carbamoyl-Alanine (experimental): PRDX2
Diminazene (experimental): PRDX5, AOC1, PRSS1
Motexafin gadolinium (status not stated): PRDX5, TXNRD2, RRM2, TXNRD1
(6S)-1-chloro-3-[(4-fluorobenzyl)oxy]-6-(pyrrolidin-1-ylcarbonyl)pyrrolo[1,2-a]pyrazin-4(6H)-one (experimental): PREP
1-Hydroxy-1-Thio-Glycerol (experimental): PREP
1-{3-oxo-3-[(2S)-2-(pyrrolidin-1-ylcarbonyl)pyrrolidin-1-yl]propyl}-3-phenylquinoxalin-2(1H)-one (experimental): PREP
2-{3-[(2S)-4,4-difluoro-2-(pyrrolidin-1-ylcarbonyl)pyrrolidin-1-yl]-3-oxopropyl}-isoindole-1,3(2H)-dione (experimental): PREP
Monothioglycerol (experimental): PREP
Z-Pro-Prolinal (experimental): PREP
Chymopapain (approved, withdrawn): PRG2
Acadesine (status not stated): PRKAA1, PRKAG1, PRKAB1
Dorsomorphin (experimental): PRKAA1, FKBP1A, PRKAG1, PRKAB1, ACVR1
Imeglimin (status not stated): PRKAA1, PRKAG1, PRKAB1
(2S)-1-(6H-INDOL-3-YL)-3-{[5-(7H-PYRAZOLO[3,4-C]PYRIDIN-5-YL)PYRIDIN-3-YL]OXY}PROPAN-2-AMINE (experimental): PRKACA
(2S)-1-{[5-(1H-Indazol-5-yl)-3-pyridinyl]oxy}-3-(7aH-indol-3-yl)-2-propanamine (experimental): PRKACA
3-(1H-indol-3-yl)-4-{1-[2-(1-methylpyrrolidin-2-yl)ethyl]-1H-indol-3-yl}-1H-pyrrole-2,5-dione (experimental): PRKACA
3-[(3-sec-butyl-4-hydroxybenzoyl)amino]azepan-4-yl 4-(2-hydroxy-5-methoxybenzoyl)benzoate (experimental): PRKACA
Balanol (experimental): PRKACA
Balanol Analog 1 (experimental): PRKACA
Balanol Analog 2 (experimental): PRKACA
N-[(1S)-2-AMINO-1-(2,4-DICHLOROBENZYL)ETHYL]-5-[2-(METHYLAMINO)PYRIMIDIN-4-YL]THIOPHENE-2-CARBOXAMIDE (experimental): PRKACA
Pentanal (experimental): PRKACA
(Rp)-cAMPS (experimental): PRKAR1A
GEM-231 (status not stated): PRKAR2A, PRKAR1A
Acteoside (status not stated): PRKCA
Aprinocarsen (status not stated): PRKCA
Ingenol mebutate (approved): PRKCA, PRKCD
Phenylbutyric acid (approved): PRKCA, HDAC1
Phosphorylcolamine (experimental): PRKCB
13-Acetylphorbol (experimental): PRKCD
Delcasertib (status not stated): PRKCD
KAI-1455 (status not stated): PRKCE
Dexfosfoserine (experimental): PRKCQ, PYGL, SERPINB3, CFTR, PDPK1, RHO, PIM1, PRKACA, SMAD2, REG1A, KCNC4, PYGM, TAOK2
Sotrastaurin (status not stated): PRKCQ, PRKCB, PRKCA
Staurosporine (experimental): PRKCQ, ITK, PIK3CG, ZAP70, CHRM1, SYK, LCK, MAPKAPK2, CDK2, PDPK1, PRKCA, GSK3B, PIM1, IKBKB, CSK
AZD-7648 (status not stated): PRKDC
